Gene set: PMC5795783-supp Gad.304501.117 Supplemental Tables S1-S7.xlsx-Table S4-Genes Overexpressed In CAFs Calvo Et Al 2013 That Are Potential Targets For Both MRTF-SRF And YAP-TEAD In IMR90 Shared SRF
Species: Homo sapiens
Database: Enrichr library Rummagene transcription factors
Study: PMC5795783
Set type: gene sets mined from supplementary tables of open-access papers
Resource: https://rummagene.com/

Genes (10):
CCN2, ANKRD1, FRMD6, COL6A2, NEDD9, THBS1, CCN1, CDC42EP3, RALY, CSRP1
